# Retinoic acid

Organism: Homo sapiens
Source: DSigDB
Evidence: ChEMBL activity

Targets (6):
- RARA (retinoic acid receptor alpha)
- HIF1A (hypoxia inducible factor 1 subunit alpha): Potency 251.2 nM
- CYP2C9 (cytochrome P450 family 2 subfamily C member 9)
- EHMT2 (euchromatic histone lysine methyltransferase 2): Potency 50118.7 nM; Potency 22387.2 nM
- KAT2A (lysine acetyltransferase 2A): Potency 31622.8 nM
- RXRA (retinoid X receptor alpha)
